# lmo4

Organism: Homo sapiens
Source: Harmonizome dataset GeneRIF Biological Term Annotations
Set type: biological term
Association: gene-biological term associations from literature-supported statements describing functions of genes
Measurement: association by literature curation

LIM domain only 4. This gene encodes a cysteine-rich protein that contains two LIM domains but lacks a DNA-binding homeodomain. The encoded protein may play a role as a transcriptional regulator or as an oncogene. [provided by RefSeq, Aug 2008] (NCBI Entrez Gene Database, 8543)

Genes (13):
- CDKN1A (cyclin dependent kinase inhibitor 1A)
- LMO2 (LIM domain only 2)
- RBBP8 (RB binding protein 8, endonuclease)
- PPARG (peroxisome proliferator activated receptor gamma)
- LDB1 (LIM domain binding 1)
- IL6ST (interleukin 6 cytokine family signal transducer)
- LMO4 (LIM domain only 4)
- ERBB2 (erb-b2 receptor tyrosine kinase 2)
- TP53 (tumor protein p53)
- SP1 (Sp1 transcription factor)
- BRCA1 (BRCA1 DNA repair associated)
- FGFR2 (fibroblast growth factor receptor 2)
- LAMTOR5 (late endosomal/lysosomal adaptor, MAPK and MTOR activator 5)
